MAPK15 (Homo sapiens): relations recorded in curated interaction databases

MAPK15 interacts with ACLY (IntAct/BioGRID) [PMID 32707033]; ALDH7A1 (IntAct/BioGRID) [PMID 32707033]; APRT (IntAct/BioGRID) [PMID 32707033]; B2M (IntAct/BioGRID) [PMID 23602568]; BIRC3 (BioGRID) [PMID 30948266]; C2CD5 (IntAct/BioGRID) [PMID 32707033]; CACNA1H (IntAct/BioGRID) [PMID 23602568]; CACYBP (IntAct/BioGRID) [PMID 32707033]; CCT2 (IntAct/BioGRID) [PMID 28514442]; CCT3 (IntAct/BioGRID) [PMID 28514442]; CCT6B (IntAct/BioGRID) [PMID 28514442, 33961781]; CDK2 (IntAct/BioGRID) [PMID 23455922, 25852190, 26186194, 28514442, 33961781]; CDK5 (IntAct/BioGRID) [PMID 32707033]; CLIC3 (BioGRID/HPRD) [PMID 9880541]; CSK (HPRD) [PMID 11875070]; DBN1 (IntAct/BioGRID) [PMID 32707033]; DDOST (IntAct/BioGRID) [PMID 32707033]; DDX39A (BioGRID) [PMID 32393512]; EGFR (BioGRID) [PMID 28065597]; EIF5A (IntAct/BioGRID) [PMID 32707033]; ERC1 (IntAct/BioGRID) [PMID 32707033]; ESRP2 (BioGRID) [PMID 33961781]; ESYT2 (IntAct/BioGRID) [PMID 23602568]; FKBP4 (IntAct/BioGRID) [PMID 32707033]; FKBP5 (IntAct/BioGRID) [PMID 32707033].
MAPK15 interacts with GABARAP (BioGRID) [PMID 22948227]; GABARAPL1 (BioGRID) [PMID 22948227]; GANAB (IntAct/BioGRID) [PMID 32707033]; HSP90AA1 (IntAct/BioGRID) [PMID 22939624, 32707033]; HSP90AB1 (IntAct/BioGRID) [PMID 22939624, 32707033]; HSP90AB4P (IntAct/BioGRID) [PMID 32707033]; HSP90B1 (IntAct/BioGRID) [PMID 32707033]; HSPA8 (BioGRID) [PMID 33961781]; IVD (BioGRID) [PMID 35831314]; LTF (IntAct/BioGRID) [PMID 23602568]; MAP1LC3B (BioGRID) [PMID 22948227]; MAPK12 (IntAct/BioGRID) [PMID 23602568]; MBP (HPRD) [PMID 11875070]; NAMPT (IntAct/BioGRID) [PMID 28514442]; NR3C1 (HPRD) [PMID 16624805]; PCNA (BioGRID) [PMID 20733054]; PGRMC2 (BioGRID) [PMID 36736316]; PIGR (BioGRID) [PMID 23602568]; PPP5C (IntAct/BioGRID) [PMID 32707033]; PRKCZ (IntAct/BioGRID) [PMID 32707033]; PRKN (BioGRID) [PMID 35256949]; PTGES3 (IntAct/BioGRID) [PMID 32707033]; RBM14 (IntAct/BioGRID) [PMID 23602568]; RIGI (BioGRID) [PMID 32513696]; SRC (HPRD) [PMID 11875070].
MAPK15 interacts with ST13 (IntAct/BioGRID) [PMID 32707033]; STIP1 (IntAct/BioGRID) [PMID 32707033]; SUGT1 (IntAct/BioGRID) [PMID 32707033]; TAOK1 (IntAct/BioGRID) [PMID 32707033]; TGFB1I1 (HPRD) [PMID 16624805]; TIMM13 (IntAct/BioGRID) [PMID 32707033]; TIMM8A (IntAct/BioGRID) [PMID 32707033]; TIMM8B (IntAct/BioGRID) [PMID 32707033]; WDR81 (IntAct/BioGRID) [PMID 23602568]; ZNG1A (BioGRID) [PMID 33961781].